# melanosome organization

Organism: Homo sapiens
Source: Harmonizome dataset GO Biological Process Annotations 2023
Set type: biological process
Association: gene-biological process associations from curated gene annotations
Measurement: association by literature curation

A process that is carried out at the cellular level which results in the assembly, arrangement of constituent parts, or disassembly of a melanosome. A melanosome is a tissue-specific, membrane-bounded cytoplasmic organelle within which melanin pigments are synthesized and stored. (Gene Ontology, GO_0032438)

Genes (38):
ABCB6, AP1B1, AP1G1, AP1M1, AP1S1, AP1S2, AP1S3, AP3B1, AP3D1, AP3M1, AP3S1, AP3S2, APOE, ASIP, BACE2, BLOC1S1, BLOC1S2, BLOC1S3, BLOC1S4, BLOC1S5, BLOC1S6, DTNBP1, GPR143, HPS1, HPS3,
HPS4, HPS5, HPS6, KIF13A, LYST, PIKFYVE, PMEL, RAB29, RAB32, RAB38, SHROOM2, SNAPIN, TYRP1

Link: http://amigo.geneontology.org/amigo/term/GO_0032438
